Organism: Homo sapiens
Source: Alliance of Genome Resources disease annotations
Evidence codes: IAGP association of genotype and phenotype

Associated genes (1):
- LTBP4 (latent transforming growth factor beta binding protein 4): implicated, IAGP

Disease: autosomal recessive cutis laxa type IC
A autosomal recessive cutis laxa type I that has material basis in homozygous or compound heterozygous mutation in the LTBP4 gene on chromosome 19q13.
Identifier: DOID:0070139
Synonyms: ARCL1C; autosomal recessive cutis laxa type 1C; cutis laxa with severe pulmonary, gastrointestinal, and urinary abnormalities; cutis laxa with severe pulmonary, gastrointestinal and urinary anomalies; LTBP4-RELATED CONDITION; LTBP4-related disorders
Parent terms: is a autosomal recessive cutis laxa type I; is a cartilage disease; is a respiratory system disease; is a urinary system disease; is a gastrointestinal system disease
